Organism: Homo sapiens
Source: Harmonizome dataset GO Biological Process Annotations 2015
Set type: biological process

Genes (254):
HAAO, ATP7B, WNT5A, SERPINA1, PDX1, ANK3, SDC1, CYP11B1, PPIF, AKR1C3, ENTPD6, OGG1, CRP, RASA4, SOD3, XRCC4, SLC18A2, MNAT1, TNNC1, TFAP2A, SEC31A, CTNNB1, ADCY1, GPLD1, KRT14,
HMOX1, SHH, SOD1, LONP1, KCNMB3, OTC, CDK1, SCN5A, SLC30A5, MT3, FECH, LOXL2, CACNA1G, AOC1, FAS, MT1F, HOMER1, CD14, CCND1, ATP5F1D, TRPC3, MDM2, AQP2, RASGRP2, NEDD4L,
BAD, TXNIP, PRNP, TPH2, FBP1, STIM1, S100A8, S100A16, PLN, GRIN1, CAV1, CACYBP, MTF1, SNCA, PTGS2, BDNF, CAMK2B, PTK2B, BRAF, ZACN, SYT1, TESMIN, CRIP1, PEF1, BMP6,
FXN, TTN, NFKB1, SLC25A24, FSTL3, GATM, NEUROD2, PRKN, ACO1, ATP7A, CASP8, KRT10, RYR2, AANAT, ITPR3, MYOG, CA2, MT1H, CACNA1H, FOS, BGLAP, CEBPA, FABP4, NEDD4, TFF1,
PPP3CA, MAPK9, CPS1, ASS1, BECN1, DMTN, DPEP1, HTT, GDI1, TH, CRHBP, FGA, HSD17B1, LIG4, CARF, CDKN1B, SLC6A1, JUNB, SLC11A2, CYP11B2, MT1B, MAPK8, SPARC, CDK4, CASP9,
SLC25A12, NPC1, CUTA, RYR3, ADAM9, QDPR, CPOX, CHP2, BCL2, PPARG, CYP1A2, CASQ2, D2HGDH, ALOX5AP, SOD2, TK1, ARG1, ANXA7, SYT3, ASCL1, BSG, TNNT2, ATP13A2, PTGES, JUND,
LRRK2, CYP1A1, SLC25A23, MT1G, TNFRSF11B, TFAP2B, GSK3B, DDX19A, IL6, CLIC4, CNGA3, PDCD6, CREB1, MAOB, CD86, ACER1, JUN, CYP11A1, STAR, BDH1, FKBP1A, B2M, SLC25A13, IQGAP1, MT2A,
CAPN3, IREB2, TAT, CYBRD1, KCNMB4, DUSP1, LCE1D, PTH, ALOX15, ATF1, SPHK1, ALB, IGFBP2, KCNA1, EDN1, FGG, SLC34A1, FOSB, KCNMB1, DTYMK, GSS, NFATC3, MEF2A, ALG2, PKLR,
S100A13, AQP1, ID2, ACTA1, ECT2, MT1A, NPTX1, NDRG1, MEF2C, SLC6A3, FGB, THBS1, NFATC4, CCNB1, MT1M, IL1A, KCNK3, DRD2, AQP3, MBP, PTEN, CAMK2D, KCNIP2, CDH1, VCAM1,
APOBEC1, PGAM2, CASR, GSN, KCNMB2, P2RX7, HVCN1, ANXA11, S100A9, AQP9, CYB5A, ICAM1, MT1X, TSPO, TSHB, CALR, GSK3A, EGFR, KCNMA1, SERPINF1, ABAT, GIPR, TRPC1, IL4, MT1E,
PCNA, LCK, BNIP3, GGH

Gene list: response to metal ion
Any process that results in a change in state or activity of a cell or an organism (in terms of movement, secretion, enzyme production, gene expression, etc.) as a result of a metal ion stimulus. (Gene Ontology, GO_0010038)
Link: http://amigo.geneontology.org/amigo/term/GO:0010038
